Organism: Danio rerio
Source: Alliance of Genome Resources curated wild-type expression (part 3 of 4)
Aspect: zebrafish anatomy

Genes expressed here, continued:
- cxcr2: (Adult, RT-PCR) PMID:19941893
- kcnj2b: (Adult, RT-PCR) PMID:33032360
- hspb2: (Adult, RT-PCR) PMID:33032360; (Larval:Days 14-20, RT-PCR) PMID:33032360
- kcnj6: (Larval:Protruding-mouth, RNA in situ) PMID:34558132
- igsf11: (Adult, RT-PCR) PMID:22916035
- adap2: (Adult, RT-PCR) PMID:24711647
- mir2184: (Adult, RNA-seq) PMID:35020925
- s1pr1 (sphingosine-1-phosphate receptor 1): (Adult, RT-PCR) PMID:23229546; (Hatching:Long-pec, RNA in situ) PMID:29922649
- dhrs3a (dehydrogenase/reductase 3a): (Larval:Protruding-mouth, RT-PCR) PMID:18230668
- ccdc80: (Hatching:Long-pec, RNA in situ) PMID:25205658; (Adult, RT-PCR) PMID:25205658
- txlnba: (Pharyngula:High-pec, RNA in situ); (Hatching:Long-pec, RNA in situ)
- foxo3a (forkhead box O3A): (Hatching:Long-pec, RNA in situ) PMID:28826496; (Adult, RT-PCR) PMID:20674670
- pbx1a: (Adult, RT-PCR) PMID:20108353
- ccm2: (Hatching:Long-pec, RT-PCR) PMID:23328253
- dkk1a: (Hatching:Long-pec, RNA in situ) PMID:30044923
- sox9b: (Larval:Protruding-mouth, RNA in situ) PMID:23775563; (Larval:Day 4, RNA in situ) PMID:23775563; 1 more
- gper1: (Larval:Protruding-mouth, RNA in situ) PMID:23583372; (Hatching:Long-pec, RNA in situ) PMID:23583372
- mef2ca: (Adult, RT-PCR) PMID:26705761; (Hatching:Long-pec, RNA in situ) PMID:20652955; 1 more
- ryr1b: (Adult, RT-PCR) PMID:26892993
- dre-mir-451a: (Adult, RNA-seq) PMID:35020925
- tgm2b: (Larval:Day 5, RNA in situ) PMID:32084358
- prmt1 (protein arginine methyltransferase 1): (Adult, RT-PCR) PMID:21214862
- klhl41a: (Hatching:Long-pec, RNA in situ) PMID:24268659
- p4htmb: (Adult, RT-PCR) PMID:20952382
- nfe2l2b: (Adult, RT-PCR) PMID:22174413
- rspo1: (Adult, RNA-seq) PMID:34523214; (Adult, RT-PCR) PMID:20349143
- kcnh2b: (Adult, RT-PCR) PMID:20438705
- ndufa8: (Adult, RT-PCR) PMID:41768586
- epas1b: (Adult, RT-PCR) PMID:24613281; (Adult, RT-PCR) PMID:16997637; 1 more
- col6a4b: (Adult, RT-PCR) PMID:31882701
- galr2a (galanin receptor 2a): (Adult, RT-PCR) PMID:35293264
- pygb: (Adult, RT-PCR) PMID:20138234
- mrc1b: (Adult, RT-PCR) PMID:25988382
- cdcp1a (CUB domain containing protein 1a): (Larval:Protruding-mouth, RNA-seq) PMID:38113759
- trim63a: (Hatching:Long-pec, RT-PCR) PMID:28826496; (Pharyngula:High-pec, RNA in situ); 3 more
- ankrd1a: (Adult, RT-PCR) PMID:30252882
- st8sia4: (Adult, RT-PCR) PMID:30405127
- ucp3: (Adult, RT-PCR) PMID:21464954
- slc12a3 (solute carrier family 12 member 3): (Adult, RT-PCR) PMID:23636770; (Adult, RT-PCR) PMID:19279294
- gja2: (Adult, RT-PCR) PMID:18649188
- ppm1kb (protein phosphatase, Mg2+/Mn2+ dependent 1Kb): (Adult, RT-PCR) PMID:17374715
- nkx2-3 (NK2 homeobox 3): (Juvenile:Days 30-44, RT-PCR) PMID:31597731; (Adult, RT-PCR) PMID:31597731
- blm: (Pharyngula:High-pec, RNA in situ) PMID:17483412; (Hatching:Pec-fin, RNA in situ) PMID:17483412; 7 more
- trpm6: (Adult, RT-PCR) PMID:23636770
- baxa: (Adult, RT-PCR) PMID:16888646; (Adult, RNA in situ) PMID:40603434; 1 more
- opn3: (Adult, expression assay) PMID:26450929
- rhoab: (Hatching:Long-pec, RNA in situ) PMID:16019189; (Larval:Day 4, RNA in situ) PMID:16019189; 1 more
- adamts5: (Adult, RT-PCR) PMID:25879701
- smyd1a: (Hatching:Long-pec, RT-PCR) PMID:29331378; (Hatching:Long-pec, RNA in situ) PMID:29331378
- her1: (Adult, RT-PCR) PMID:22808219
- tars2: (Adult, RT-PCR) PMID:37454282
- clcn5b: (Adult, RT-PCR) PMID:26327813
- nlrp1: (Adult, RT-PCR) PMID:30150286
- cldn12: (Adult, RT-PCR) PMID:23726886; (Adult, RT-PCR) PMID:20553723
- tm9sf5: (Adult, RT-PCR) PMID:20820770
- cldn11b (claudin 11b): (Adult, RT-PCR) PMID:20553723
- cel.1: (Adult, RT-PCR) PMID:33662568
- lipca: (Adult, RT-PCR) PMID:24905963
- cox8a: (Adult, RT-PCR) PMID:20233836
- enpp2: (Adult, RT-PCR) PMID:30629186
- s1pr5a: (Adult, RT-PCR) PMID:23229546
- cldng: (Adult, RT-PCR) PMID:20553723
- pcsk1: (Adult, RT-PCR) PMID:19332069
- hsd17b12b: (Adult, RT-PCR) PMID:22061621
- slc8a1a: (Hatching:Long-pec, RNA in situ) PMID:16484612; (Hatching:Long-pec, RNA in situ) PMID:16314582; 6 more
- vapal (VAMP (vesicle-associated membrane protein)-associated protein A, like): (Larval:Protruding-mouth, RT-PCR) PMID:23283723; (Adult, RT-PCR) PMID:23283723
- ckmb (creatine kinase, M-type b): (Adult, RT-PCR) PMID:17828398
- fer1l6: (Adult, RT-PCR) PMID:30516436
- ftr42: (Adult, RT-PCR) PMID:30989427
- entpd4: (Adult, RT-PCR) PMID:19922813
- stat1b: (Hatching:Long-pec, RNA in situ) PMID:21914475
- lifrb: (Adult, RT-PCR) PMID:18201692
- nlgn4xa: (Adult, RT-PCR) PMID:20034102
- abcc9: (Adult, expression assay) PMID:25583992; (Larval:Day 4, expression assay) PMID:25583992
- lyz: (Adult, RT-PCR) PMID:36551460; (Adult, RNA-seq) PMID:34523214
- tbx5a: (Pharyngula:Prim-15, RNA in situ) PMID:25274780; (Hatching:Long-pec, RNA in situ) PMID:41393511; 13 more
- mto1: (Larval:Protruding-mouth, RNA in situ) PMID:33836087; (Adult, RT-PCR) PMID:33836087; 1 more
- btc: (Larval:Protruding-mouth, RT-PCR) PMID:27846271
- hmga1a: (Adult, RT-PCR) PMID:21530505
- lpla: (Adult, RT-PCR) PMID:33836087; (Adult, RT-PCR) PMID:30252882
- vdac2: (Hatching:Long-pec, RNA in situ) PMID:25588501
- opn4a: (Adult, expression assay) PMID:26450929
- cntn1a: (Adult, RT-PCR) PMID:15691716
- ccm2l: (Hatching:Long-pec, RT-PCR) PMID:23328253
- adgra2: (Adult, RT-PCR) PMID:25715737
- ca4a: (Adult, RT-PCR) PMID:18322140
- kcnj2a: (Larval:Protruding-mouth, RNA in situ) PMID:34558132
- soat2 (sterol O-acyltransferase 2): (Larval:Protruding-mouth, RNA in situ) PMID:27936201; (Hatching:Long-pec, RNA in situ) PMID:27936201
- tp53: (Adult, RT-PCR) PMID:32372324; (Adult, RT-PCR) PMID:28801532; 3 more
- tmtopsa: (Adult, expression assay) PMID:26450929
- cdk7: (Larval:Day 5, RNA in situ) PMID:17287831; (Adult, RT-PCR) PMID:17287831
- st8sia7.1: (Adult, RT-PCR) PMID:30405127
- vdrb: (Adult, RT-PCR) PMID:28514663; (Adult, RT-PCR) PMID:23029160
- znf385b: (Pharyngula:High-pec, RNA in situ); (Hatching:Long-pec, RNA in situ)
- myd88: (Adult, RT-PCR) PMID:27856326
- setd7: (Hatching:Long-pec, RT-PCR) PMID:25997738; (Hatching:Long-pec, RNA in situ) PMID:25997738
- clcn2c: (Adult, RT-PCR) PMID:25236920
- jupa: (Adult, immunohistochemistry) PMID:18682726
- adgrl4: (Adult, RT-PCR) PMID:25715737
- slbp: (Adult, RT-PCR) PMID:30185624
- ugt1b1 (UDP glucuronosyltransferase 1 family, polypeptide B1): (Adult, RT-PCR) PMID:24728488
- zbtb7b: (Hatching:Long-pec, immunohistochemistry) PMID:33994355
- dnajb6b: (Larval:Day 4, RNA in situ) PMID:27642634; (Larval:Protruding-mouth, RT-PCR) PMID:23283723; 3 more
- nomo (nodal modulator): (Larval:Protruding-mouth, RNA in situ) PMID:30539698; (Hatching:Long-pec, RNA in situ) PMID:30539698; 2 more
- trim55b: (Adult, RT-PCR) PMID:25448676
- slc25a27: (Adult, RT-PCR) PMID:21464954
- acp5a (acid phosphatase 5, tartrate resistant a): (Adult, RNA-seq) PMID:31509740
- hcn2b: (Larval:Protruding-mouth, RNA in situ) PMID:40962048; (Larval:Days 7-13, RNA in situ) PMID:40962048
- slc22a7b.1: (Adult, RT-PCR) PMID:27519738
- irf5 (interferon regulatory factor 5): (Adult, RT-PCR) PMID:27856326; (Adult, RT-PCR) PMID:20637800
- pth1a: (Adult, RT-PCR) PMID:24169558
- tmtops3b: (Adult, expression assay) PMID:26450929
- rbm24b: (Larval:Protruding-mouth, RNA in situ) PMID:22011202; (Hatching:Long-pec, RNA in situ) PMID:31814023
- hmox1a: (Adult, RT-PCR) PMID:27440423
- gab1: (Adult, RT-PCR) PMID:36553541
- dre-mir-723: (Adult, RNA-seq) PMID:35020925
- adgrg2a: (Adult, RT-PCR) PMID:25715737
- rnasel1: (Hatching:Long-pec, RNA in situ) PMID:18852033
- hmga2: (Larval:Protruding-mouth, RNA in situ) PMID:30448225; (Hatching:Long-pec, RNA in situ) PMID:30448225
- tnni4a: (Larval:Day 4, RT-PCR) PMID:25583992; (Adult, expression assay) PMID:25583992; 3 more
- smyd4: (Hatching:Long-pec, RNA in situ) PMID:30110327
- hes6: (Adult, RT-PCR) PMID:22808219
- cfhl1: (Adult, RT-PCR) PMID:20668901
- tfam: (Hatching:Long-pec, RNA in situ) PMID:22465854; (Larval:Day 5, RNA in situ) PMID:22465854; 2 more
- cfp: (Adult, RT-PCR) PMID:23416932
- smad9 (SMAD family member 9): (Hatching:Long-pec, RNA in situ); (Pharyngula:High-pec, RNA in situ)
- rdh5: (Adult, RT-PCR) PMID:16938888
- prkg1b: (Adult, RT-PCR) PMID:30269816
- tnnt2a (troponin T type 2a (cardiac)): (Pharyngula:High-pec, RNA in situ); (Adult, RT-PCR) PMID:32762296; 5 more
- mrap2a: (Adult, RT-PCR) PMID:20138960
- lgi1a: (Juvenile:Days 30-44, RT-PCR) PMID:22053218
- fn1b: (Adult, RT-PCR) PMID:33383974; (Adult, RNA-seq) PMID:34523214
- cmasb: (Hatching:Long-pec, RNA in situ) PMID:22351762; (Adult, RT-PCR) PMID:30405127
- hk2: (Adult, RT-PCR) PMID:19087890
- bmp2b: (Pharyngula:Prim-25, RT-PCR) PMID:17367767; (Pharyngula:Prim-5, RT-PCR) PMID:17367767; 3 more
- adgrg11: (Adult, RT-PCR) PMID:25715737
- agtr2: (Adult, RT-PCR) PMID:34880395
- wdr36: (Adult, RT-PCR) PMID:18469340
- nucb2b: (Adult, RT-PCR) PMID:25260251
- atp1b1a: (Pharyngula:High-pec, RNA in situ); (Hatching:Long-pec, RNA in situ); 1 more
- me3: (Adult, RT-PCR) PMID:41768586
- pias4b: (Adult, RT-PCR) PMID:22345667
- tbck: (Hatching:Long-pec, RT-PCR) PMID:36574072
- selenbp1 (selenium binding protein 1): (Adult, RT-PCR) PMID:29738878
- hcn4: (Hatching:Long-pec, RNA in situ) PMID:28803248
- npy8ar: (Adult, RT-PCR) PMID:23508731
- slc2a11a: (Adult, RT-PCR) PMID:19458281
- fancg: (Hatching:Long-pec, RNA in situ) PMID:19101574
- npr3: (Adult, RT-PCR) PMID:30018004
- naxe: (Adult, RT-PCR) PMID:41621837
- gpia: (Hatching:Pec-fin, RNA in situ) PMID:19166981; (Hatching:Long-pec, RNA in situ) PMID:19166981; 2 more
- kcnq1.1: (Adult, RT-PCR) PMID:24555524; (Adult, RT-PCR) PMID:33032360
- dtnba: (Hatching:Long-pec, RNA in situ); (Pharyngula:High-pec, RNA in situ)
- srfa: (Adult, RT-PCR) PMID:18415940
- pdlim7: (Hatching:Long-pec, RNA in situ) PMID:19895804
- sulf2b: (Hatching:Pec-fin, RNA in situ) PMID:20981828
- lta: (Adult, RT-PCR) PMID:24269726
- cabp1b: (Hatching:Long-pec, RNA in situ) PMID:23341937
- cox6a2: (Adult, RT-PCR) PMID:20233836
- tardbpb: (Adult, western) PMID:23427147
- badb: (Adult, RT-PCR) PMID:12727206; (Larval:Protruding-mouth, RT-PCR) PMID:18230668
- dysf: (Adult, RT-PCR) PMID:21893049
- agtr1b: (Adult, RT-PCR) PMID:34880395
- fabp7b: (Adult, RT-PCR) PMID:24299108
- ehd1b: (Adult, RT-PCR) PMID:35149593
- st3gal3b (ST3 beta-galactoside alpha-2,3-sialyltransferase 3b): (Adult, RT-PCR) PMID:25534026
- gpr132a: (Adult, RT-PCR) PMID:26614909
- dre-let-7h: (Adult, RNA-seq) PMID:35020925
- amer3: (Adult, RT-PCR) PMID:31290212
- f2r: (Hatching:Long-pec, RNA in situ) PMID:21181945; (Larval:Protruding-mouth, RNA in situ) PMID:21181945
- inhbaa: (Hatching:Long-pec, RT-PCR) PMID:30650362; (Adult, RNA in situ) PMID:29196619
- plaat1l.1: (Juvenile:Days 45-89, RT-PCR) PMID:38977258
- glrx5: (Hatching:Long-pec, RNA in situ) PMID:16110529
- lgi1b: (Juvenile:Days 30-44, RT-PCR) PMID:22053218
- aldh2.1: (Adult, RT-PCR) PMID:17312945; (Adult, western) PMID:15703303
- obscna: (Hatching:Long-pec, immunohistochemistry) PMID:16779859
- crha: (Adult, RT-PCR) PMID:28539353
- slc6a4b: (Adult, RT-PCR) PMID:38416162
- comta: (Adult, RT-PCR) PMID:28844929
- neurl1b: (Hatching:Long-pec, RNA in situ); (Pharyngula:High-pec, RNA in situ)
- fosb: (Hatching:Long-pec, RNA in situ) PMID:36077499
- adrb1: (Larval:Protruding-mouth, RNA in situ) PMID:21490253; (Adult, RT-PCR) PMID:19540320; 1 more
- scn1ba: (Adult, RT-PCR) PMID:33032360
- cmasa: (Adult, RT-PCR) PMID:30405127
- itgb1a: (Adult, RT-PCR) PMID:16787535
- mir126a: (Larval:Protruding-mouth, RNA in situ) PMID:15919954
- dre-mir-190a: (Adult, RNA-seq) PMID:35020925
- mypn: (Adult, RT-PCR) PMID:32762296; (Adult, expression assay) PMID:25583992; 1 more
- pth1b (parathyroid hormone 1b): (Adult, RT-PCR) PMID:24169558
- kcnab1a: (Adult, RT-PCR) PMID:33032360
- dre-mir-183: (Adult, RNA-seq) PMID:35020925
- mir7148: (Adult, RNA-seq) PMID:35020925
- opa3: (Larval:Day 5, RNA in situ) PMID:20627962
- ldb1a: (Adult, RT-PCR) PMID:16815859
- ptgfr: (Adult, RT-PCR) PMID:22617193
- cox4i2: (Adult, RT-PCR) PMID:20233836; (Adult, RT-PCR) PMID:32372324
- mlnr: (Adult, RT-PCR) PMID:28242309; (Adult, RT-PCR) PMID:23500008
- ceacam1: (Adult, RT-PCR) PMID:34252160
- ppp3ca: (Hatching:Long-pec, RNA in situ) PMID:20652955
- mmd: (Larval:Protruding-mouth, RNA in situ) PMID:22814753; (Hatching:Long-pec, RNA in situ) PMID:22814753
- calca (calcitonin related polypeptide alpha): (Adult, RT-PCR) PMID:21542008
- dre-mir-99-2: (Adult, RNA-seq) PMID:35020925
- cfhl2: (Adult, RT-PCR) PMID:20668901
- mir181c (microRNA 181c): (Adult, RNA-seq) PMID:35020925
- vipr1b: (Adult, RT-PCR) PMID:18757498; (Adult, RT-PCR) PMID:15713535
- pcmt1: (Adult, RT-PCR) PMID:33552132
- keap1b: (Adult, RT-PCR) PMID:18057000
- mir141: (Adult, RNA-seq) PMID:35020925
- fdx1 (ferredoxin 1): (Adult, RT-PCR) PMID:26650568
- cs: (Adult, RT-PCR) PMID:19709642
- cdkl1: (Adult, RT-PCR) PMID:21747697
- cldn5b: (Adult, RT-PCR) PMID:23726886
- sulf1: (Hatching:Pec-fin, RNA in situ) PMID:20981828; (Hatching:Long-pec, RNA in situ) PMID:20981828
- mboat4: (Adult, RT-PCR) PMID:26226634
- tcf21: (Adult, RNA-seq) PMID:34523214; (Larval:Day 4, RNA in situ) PMID:20413782; 3 more
- ran: (Hatching:Long-pec, RNA in situ) PMID:26864484; (Larval:Protruding-mouth, RNA in situ) PMID:26864484
- cby1: (Adult, RT-PCR) PMID:33131181
- arrdc1b: (Larval:Protruding-mouth, RT-PCR) PMID:23283723; (Adult, RT-PCR) PMID:23283723
- kcnj10a: (Adult, RT-PCR) PMID:23636770
- fhl2a: (Pharyngula:High-pec, RNA in situ); (Hatching:Long-pec, RNA in situ); 1 more
- cd2: (Adult, RT-PCR) PMID:29904386
- heg1: (Pharyngula:High-pec, RNA in situ); (Hatching:Long-pec, RNA in situ)
- slc22a13b: (Adult, RT-PCR) PMID:27519738
- foxl1: (Hatching:Long-pec, RNA in situ) PMID:16980626
- stil: (Adult, RT-PCR) PMID:23166330
- cpt1b: (Larval:Day 4, RNA in situ) PMID:41307307; (Larval:Day 4, RNA in situ) PMID:39590187; 5 more
- erbb3a (erb-b2 receptor tyrosine kinase 3a): (Larval:Protruding-mouth, RT-PCR) PMID:27846271
- entpd2a.2: (Adult, RT-PCR) PMID:19922813
- cgasb: (Adult, RT-PCR) PMID:32285982
- tcap (titin-cap (telethonin)): (Adult, expression assay) PMID:25583992; (Larval:Day 4, expression assay) PMID:25583992; 1 more
- edn1 (endothelin 1): (Hatching:Long-pec, RT-PCR) PMID:19924233
- hif1ab: (Adult, RT-PCR) PMID:16997637; (Adult, RT-PCR) PMID:24613281
- fzd8a: (Larval:Protruding-mouth, RNA in situ) PMID:19595791
- lama4: (Adult, expression assay) PMID:25583992; (Larval:Day 4, expression assay) PMID:25583992
- nup214: (Adult, RT-PCR) PMID:31186352
- tbp: (Adult, RT-PCR) PMID:17492136
- rtn1a: (Adult, RT-PCR) PMID:15858203
- csrp3: (Larval:Day 4, expression assay) PMID:25583992; (Adult, expression assay) PMID:25583992; 2 more
- mir10d: (Adult, RNA-seq) PMID:35020925
- dhfr: (Juvenile:Days 30-44, RT-PCR) PMID:38324257; (Adult, RT-PCR) PMID:18056255
- nr1h3: (Adult, RT-PCR) PMID:18297735
- polr2d: (Adult, RT-PCR) PMID:17492136
- dtymk: (Adult, protein function) PMID:35346037
- erbb4b: (Larval:Protruding-mouth, RT-PCR) PMID:27846271
- znf365: (Adult, RT-PCR) PMID:29042450
- ptger2b: (Adult, RT-PCR) PMID:23770421
- mrtfab: (Adult, RT-PCR) PMID:33836087
- impdh1b (inosine monophosphate dehydrogenase 1b): (Adult, RT-PCR) PMID:25714999
- oatx: (Adult, RT-PCR) PMID:27519738
- opn8b: (Adult, expression assay) PMID:26450929
- cdkn2 (cyclin dependent kinase inhibitor 2): (Adult, RT-PCR) PMID:32372324
- atf6: (Adult, RT-PCR) PMID:40603434
- kif3a: (Adult, RT-PCR) PMID:27470972
- cnot3a: (Adult, RT-PCR) PMID:31231471
- tcf12 (transcription factor 12): (Larval:Protruding-mouth, RNA in situ) PMID:31188878
- ada2a: (Adult, RT-PCR) PMID:17950365
- ugt2b6: (Adult, RT-PCR) PMID:24728488
- kcnk3a: (Larval:Protruding-mouth, RNA in situ) PMID:24374141; (Larval:Protruding-mouth, RT-PCR) PMID:24374141
- tamm41: (Hatching:Long-pec, RNA in situ) PMID:30824836
- gas6: (Larval:Protruding-mouth, RT-PCR) PMID:18230668
- ep300a: (Adult, RT-PCR) PMID:33836087
- cyp2p6: (Adult, RT-PCR) PMID:17157820
- pglyrp5: (Adult, RT-PCR) PMID:17296228
- slc4a2a: (Adult, RT-PCR) PMID:21123736
- cnrip1b: (Adult, RT-PCR) PMID:36553541
- ldhba: (Pharyngula:High-pec, RNA in situ); (Hatching:Long-pec, RNA in situ)
- dre-mir-15b: (Adult, RNA-seq) PMID:35020925
- neu3.1 (sialidase 3 (membrane sialidase), tandem duplicate 1): (Adult, RT-PCR) PMID:30405127
- cyp1b1: (Larval:Protruding-mouth, RNA in situ) PMID:36068752; (Adult, RT-PCR) PMID:17445853
- npy2r: (Adult, RT-PCR) PMID:23508731
- trim55a: (Adult, RT-PCR) PMID:25448676
- elavl4: (Adult, RT-PCR) PMID:36553541
- rbfox2: (Hatching:Long-pec, RT-PCR) PMID:26116573
- fabp7a: (Adult, RT-PCR) PMID:24299108
- acsl1a: (Adult, RT-PCR) PMID:24330521
- ccn2b: (Adult, RT-PCR) PMID:38057295
- myca: (Hatching:Long-pec, RNA in situ) PMID:29522173
- mir140: (Adult, RNA-seq) PMID:35020925
- ccn2a: (Hatching:Pec-fin, RNA in situ) PMID:20503371; (Adult, RT-PCR) PMID:38057295; 2 more
- mirlet7f: (Adult, RNA-seq) PMID:35020925
- aqp3a: (Adult, RT-PCR) PMID:19939263
- foxo4: (Hatching:Long-pec, RNA in situ) PMID:28826496
- synpo2lb: (Hatching:Long-pec, RNA in situ) PMID:20215401; (Hatching:Long-pec, RNA in situ); 3 more
- ilk: (Larval:Protruding-mouth, immunohistochemistry) PMID:21670146; (Adult, immunohistochemistry) PMID:21670146; 3 more
- dnmt3bb.1: (Adult, RT-PCR) PMID:22450363
- kcnh1a: (Adult, RT-PCR) PMID:22927438
- cnr2: (Adult, RT-PCR) PMID:17126498
- atp6ap1b: (Adult, RT-PCR) PMID:23375000
- mir460: (Adult, RNA-seq) PMID:35020925
- scn5lab: (Adult, RT-PCR) PMID:16830092; (Larval:Protruding-mouth, RT-PCR) PMID:16615064
- s100b (S100 calcium binding protein, beta (neural)): (Adult, RT-PCR) PMID:18275604
- cacnb2a: (Adult, RT-PCR) PMID:18419826
- dusp6: (Adult, RNA in situ) PMID:29444893; (Adult, RT-PCR) PMID:29444893
- sulf2a: (Hatching:Pec-fin, RNA in situ) PMID:20981828
- atp5f1e: (Adult, RT-PCR) PMID:41768586
- itga9: (Hatching:Long-pec, RNA in situ); (Hatching:Long-pec, RNA in situ) PMID:25745057; 1 more
- pklr (pyruvate kinase L/R): (Adult, RT-PCR) PMID:17828398
- slc71a1-1 (solute carrier family 71 member 1-1): (Larval:Day 4, RNA in situ) PMID:36124551; (Hatching:Long-pec, RNA in situ) PMID:36124551
- opn1lw2: (Adult, expression assay) PMID:26450929
- brinp1: (Adult, RT-PCR) PMID:25981450
- rgra: (Adult, expression assay) PMID:26450929
- eef1a1l1: (Adult, RT-PCR) PMID:17492136
- atp2a2a: (Adult, RT-PCR) PMID:32762296; (Adult, RT-PCR) PMID:25583992; 5 more
- cd180: (Adult, RT-PCR) PMID:25681741
- pcsk2: (Adult, RT-PCR) PMID:19332069
- abcc6a: (Adult, RT-PCR) PMID:33383974; (Hatching:Long-pec, RNA in situ) PMID:33383974; 1 more
- ryr2b: (Adult, RT-PCR) PMID:32762296; (Adult, RT-PCR) PMID:25583992; 1 more
- nkx1-2a: (Adult, RT-PCR) PMID:38798028
- zfpm1: (Larval:Day 4, RNA in situ) PMID:30611731; (Hatching:Long-pec, RNA in situ) PMID:16316643; 3 more
- tax1bp3: (Hatching:Long-pec, RNA in situ) PMID:17394599
- cdkl5: (Larval:Protruding-mouth, RNA in situ) PMID:34913468; (Adult, RT-PCR) PMID:26927518
- tuba1b: (Adult, RT-PCR) PMID:17492136
- ifngr1: (Adult, RT-PCR) PMID:19577303
- dre-mir-429: (Adult, RNA-seq) PMID:35020925
- kdm6ba: (Larval:Protruding-mouth, RT-PCR) PMID:28372944; (Hatching:Long-pec, RNA in situ) PMID:28372944
- actb2: (Adult, RT-PCR) PMID:17492136; (Adult, RT-PCR) PMID:28514663
- kcnk5b: (Adult, RT-PCR) PMID:24453984
- kcnh2a: (Adult, RT-PCR) PMID:20438705; (Adult, RT-PCR) PMID:33032360
- klhl41b: (Hatching:Long-pec, RNA in situ) PMID:24268659
- mir458: (Adult, RNA-seq) PMID:35020925
- entpd1: (Adult, RT-PCR) PMID:19922813
- mthfr: (Juvenile:Days 30-44, RT-PCR) PMID:38324257
- lamp1b (lysosome associated membrane protein 1b): (Adult, RT-PCR) PMID:34071043
- ctrb.1: (Adult, RT-PCR) PMID:30252882
- tomm70: (Adult, RT-PCR) PMID:25022898
- arl6ip1: (Hatching:Long-pec, RNA in situ) PMID:19097054
- mir732: (Adult, RNA-seq) PMID:35020925
- c3a.3: (Adult, RT-PCR) PMID:24926798
- cav3: (Larval:Protruding-mouth, western) PMID:19805292; (Larval:Protruding-mouth, RNA in situ) PMID:15888488; 2 more
- fosab: (Adult, RT-PCR) PMID:17828398; (Hatching:Long-pec, RNA in situ) PMID:36077499
- tfeb: (Hatching:Long-pec, RNA in situ) PMID:21932325; (Hatching:Pec-fin, RNA in situ) PMID:21932325
- fundc1: (Adult, RT-PCR) PMID:31827208
- pdgfra: (Adult, RT-PCR) PMID:16869712
- adamts7: (Adult, RT-PCR) PMID:25879701
- sat1a.1: (Adult, RT-PCR) PMID:23326562
- dnm2a: (Larval:Day 4, RNA in situ) PMID:23410488; (Adult, RT-PCR) PMID:23418470
- pparaa: (Larval:Protruding-mouth, RNA in situ) PMID:30358936
- igfals: (Adult, RT-PCR) PMID:32828812
- ptprt: (Hatching:Long-pec, RT-PCR) PMID:36574072
- ube4b: (Adult, RT-PCR) PMID:22174917
- cbx4: (Adult, RT-PCR) PMID:32230868
- insrb: (Larval:Protruding-mouth, RT-PCR) PMID:23283723; (Adult, RT-PCR) PMID:23283723; 1 more
- rp2: (Adult, RT-PCR) PMID:21282572
- tie1: (Hatching:Long-pec, RNA in situ); (Pharyngula:High-pec, RNA in situ)
- pth1r: (Adult, RT-PCR) PMID:25872007
- mxa: (Adult, RT-PCR) PMID:27856326
- atg9a: (Adult, RT-PCR) PMID:34071043
- fhl2b: (Adult, expression assay) PMID:25583992
- rho (rhodopsin): (Adult, expression assay) PMID:26450929
- irf1b: (Adult, RT-PCR) PMID:25535281
- slc16a1b: (Adult, RT-PCR) PMID:19709642
- cnnm2a: (Adult, RT-PCR) PMID:23636770
- sfpq: (Adult, RT-PCR) PMID:17393485
- nr3c1: (Adult, RT-PCR) PMID:21887296; (Adult, RT-PCR) PMID:18096659
- coxfa4b: (Hatching:Long-pec, RNA in situ); (Pharyngula:High-pec, RNA in situ)
- ugt2a3 (UDP glucuronosyltransferase 2 family, polypeptide A3): (Adult, RT-PCR) PMID:24728488
- cldn7b (claudin 7b): (Adult, RT-PCR) PMID:20553723
- slc16a7 (solute carrier family 16 member 7): (Adult, RT-PCR) PMID:19709642
- mir218a-1: (Larval:Protruding-mouth, RNA in situ) PMID:21385766
- inhbb: (Adult, RT-PCR) PMID:29196619
- npc2.1: (Adult, RT-PCR) PMID:33986646
- hsp90aa1.2: (Hatching:Long-pec, RNA in situ) PMID:17586488
- tpm3: (Adult, RT-PCR) PMID:27998020
- ank3a: (Adult, RT-PCR) PMID:33032360
- hoxb2a: (Larval:Protruding-mouth, RT-PCR) PMID:24441423
- gapdhs: (Adult, RT-PCR) PMID:17492136
- tsc2: (Larval:Protruding-mouth, RNA in situ) PMID:20959633
- gig2k: (Adult, RT-PCR) PMID:23593256
- si:ch73-89b15.3: (Adult, RT-PCR) PMID:33662568
- adgrg6: (Larval:Protruding-mouth, RT-PCR) PMID:34767447; (Adult, RT-PCR) PMID:25715737
- prkaa1: (Adult, RT-PCR) PMID:32520982
- cux1b: (Hatching:Long-pec, RNA in situ); (Pharyngula:High-pec, RNA in situ)
- mical3a: (Hatching:Long-pec, RNA in situ) PMID:21035094; (Larval:Protruding-mouth, RNA in situ) PMID:21035094
- parietopsin: (Adult, expression assay) PMID:26450929
- caspa: (Adult, RT-PCR) PMID:30150286
- plaub: (Adult, RT-PCR) PMID:22733817
- ece1: (Hatching:Long-pec, RNA in situ) PMID:28109039
- entpd6 (ectonucleoside triphosphate diphosphohydrolase 6): (Adult, RT-PCR) PMID:19922813
- fgf8a (fibroblast growth factor 8a): (Hatching:Long-pec, RT-PCR) PMID:27893754; (Larval:Protruding-mouth, RT-PCR) PMID:17367767
- spx: (Adult, RT-PCR) PMID:23623870
- kcnj13: (Larval:Protruding-mouth, RNA in situ) PMID:34558132
- rnasel2 (ribonuclease like 2): (Adult, RT-PCR) PMID:17347156; (Adult, RNA in situ) PMID:18852033
- ap1m1: (Adult, RT-PCR) PMID:20652956
- mir10c: (Adult, RNA-seq) PMID:35020925
- itln1: (Adult, RT-PCR) PMID:19100836; (Adult, RT-PCR) PMID:30195915
- tgfbr1b: (Adult, RT-PCR) PMID:29196619
- ttn.2: (Adult, RT-PCR) PMID:27725266; (Adult, RT-PCR) PMID:17828398; 3 more
- cryabb: (Adult, RT-PCR) PMID:33032360; (Adult, RT-PCR) PMID:16420472; 3 more
- acsl3b: (Adult, RT-PCR) PMID:24330521
- mir459: (Adult, RNA-seq) PMID:35020925
- nr5a5: (Adult, RT-PCR) PMID:15725073
- aldh7a1: (Adult, RNA-seq) PMID:34083748
- gpr84: (Adult, RT-PCR) PMID:24704214
- ghsrb: (Adult, RT-PCR) PMID:20138234; (Adult, RT-PCR) PMID:24928276
- gatad1: (Hatching:Long-pec, RNA in situ) PMID:28955713; (Adult, expression assay) PMID:25583992; 2 more
- mir133c (microRNA 133c): (Adult, RNA-seq) PMID:35020925
- ugt2a5: (Adult, RT-PCR) PMID:24728488
- gnas: (Larval:Protruding-mouth, western) PMID:19805292
- rnaset2: (Adult, RT-PCR) PMID:19619322
- lats2: (Adult, RT-PCR) PMID:19842174
- adgre5b.1: (Adult, RT-PCR) PMID:25715737
- otud6b (OTU deubiquitinase 6B): (Adult, RT-PCR) PMID:34183367
- lpar1 (lysophosphatidic acid receptor 1): (Adult, RT-PCR) PMID:18606866
- has2: (Hatching:Long-pec, RNA in situ) PMID:32574800; (Hatching:Long-pec, RNA in situ) PMID:24212328; 6 more
- txnipa: (Hatching:Long-pec, RNA in situ); (Pharyngula:High-pec, RNA in situ)
- iqgap2: (Hatching:Long-pec, RNA in situ) PMID:26286209; (Hatching:Long-pec, RT-PCR) PMID:36574072
- ptmaa: (Adult, RT-PCR) PMID:26450176
- fsta: (Adult, RT-PCR) PMID:18074148
- rln3b: (Adult, RT-PCR) PMID:20015397
- gck: (Adult, RT-PCR) PMID:19087890
- igf1rb: (Larval:Protruding-mouth, RNA in situ) PMID:24929032
- kcnj5: (Larval:Protruding-mouth, RNA in situ) PMID:34558132
- cldn5a (claudin 5a): (Adult, RT-PCR) PMID:23726886
- thbs1b: (Larval:Protruding-mouth, RNA-seq) PMID:38113759
- actc1b: (Adult, RT-PCR) PMID:25583992; (Adult, RT-PCR) PMID:29420541; 17 more
- ftr84: (Adult, RT-PCR) PMID:28461211
- aplnrb: (Adult, RT-PCR) PMID:30631305
- daxx: (Adult, RT-PCR) PMID:25862973
- ugt2a1: (Adult, RT-PCR) PMID:24728488
- prkd2: (Hatching:Long-pec, RNA in situ) PMID:21730303
- plp2b: (Pharyngula:High-pec, RNA in situ); (Hatching:Long-pec, RNA in situ)
- aep1: (Adult, RT-PCR) PMID:29317232
- acvr1c: (Adult, RT-PCR) PMID:29196619
- mir2187b: (Adult, RNA-seq) PMID:35020925
- mir19c: (Adult, RNA-seq) PMID:35020925
- vps11: (Larval:Day 5, RNA in situ) PMID:21330665; (Adult, RT-PCR) PMID:34071043; 1 more
- wdr81: (Adult, RT-PCR) PMID:27390838
- dpt: (Adult, RT-PCR) PMID:23266816
- stub1: (Adult, RT-PCR) PMID:34630034
- cox5b2: (Adult, RT-PCR) PMID:20233836
- mynn: (Larval:Protruding-mouth, RT-PCR) PMID:24441423
- si:ch211-51c14.1: (Adult, RT-PCR) PMID:35616009
- clic2: (Pharyngula:High-pec, RNA in situ); (Hatching:Long-pec, RNA in situ)
- adamts16: (Larval:Day 4, RT-PCR) PMID:38018454; (Adult, RT-PCR) PMID:25879701
- ccl36.1: (Adult, RNA-seq) PMID:34523214
- zranb2: (Adult, RT-PCR) PMID:26740623
- mef2aa (myocyte enhancer factor 2aa): (Hatching:Long-pec, RNA in situ); (Pharyngula:Prim-5, RT-PCR) PMID:17367767; 6 more
- myh7l: (Larval:Day 5, RNA in situ); (Adult, expression assay) PMID:25583992; 7 more
- st6gal2b: (Adult, RT-PCR) PMID:20855889
- ndrg4: (Larval:Day 5, RT-PCR) PMID:18407257; (Larval:Day 4, RT-PCR) PMID:18407257; 9 more
- epoa: (Adult, RT-PCR) PMID:17706649; (Adult, RT-PCR) PMID:17579187
- dio1 (iodothyronine deiodinase 1): (Adult, RT-PCR) PMID:27580812
- mir30a: (Adult, RNA-seq) PMID:35020925
- hprt1: (Adult, RT-PCR) PMID:18415940; (Adult, RT-PCR) PMID:17492136
- kcnj15: (Hatching:Long-pec, RNA in situ) PMID:34558132
- her15.1: (Larval:Protruding-mouth, RT-PCR) PMID:24441423
- pparab (peroxisome proliferator-activated receptor alpha b): (Larval:Protruding-mouth, RNA in situ) PMID:30358936
- ca10a: (Adult, RT-PCR) PMID:26218428
- psen1: (Adult, expression assay) PMID:25583992; (Larval:Day 4, expression assay) PMID:25583992
- im:6894471: (Hatching:Long-pec, RNA in situ); (Pharyngula:High-pec, RNA in situ)
- im:7152121: (Pharyngula:High-pec, RNA in situ); (Hatching:Long-pec, RNA in situ)
- ugt5b1: (Adult, RT-PCR) PMID:24728488
- s100a10a: (Adult, RT-PCR) PMID:18275604
- ap1m2: (Adult, RT-PCR) PMID:20652956
- gipc2: (Pharyngula:High-pec, RNA in situ); (Hatching:Long-pec, RNA in situ)
- nfatc1: (Hatching:Long-pec, RNA in situ) PMID:24212328; (Larval:Protruding-mouth, RT-PCR) PMID:32070236
- gal: (Adult, RT-PCR) PMID:22522977
- tgfb3: (Larval:Protruding-mouth, RNA in situ) PMID:15739231; (Pharyngula:High-pec, RNA in situ) PMID:15739231; 4 more
- tnfrsf1a: (Hatching:Pec-fin, RNA in situ) PMID:22956347
- gars1: (Larval:Protruding-mouth, RNA in situ) PMID:27008886; (Hatching:Long-pec, RNA in situ) PMID:27008886
- adgrg3: (Adult, RT-PCR) PMID:25715737
- agt: (Adult, RT-PCR) PMID:34880395
- ankef1b: (Adult, RT-PCR) PMID:31520739
- opn1sw1: (Adult, expression assay) PMID:26450929
- clcn4: (Adult, RT-PCR) PMID:26327813
- oxtra: (Adult, RT-PCR) PMID:21104292
- adarb1a: (Hatching:Long-pec, RNA in situ) PMID:24818983; (Larval:Protruding-mouth, RNA in situ) PMID:24818983
- mov10b.2: (Adult, RT-PCR) PMID:35886872
- angptl6: (Adult, RT-PCR) PMID:15939380
- klf17: (Adult, RT-PCR) PMID:35222539
- micall2b: (Larval:Protruding-mouth, RNA in situ) PMID:21035094
- ptger1a: (Adult, RT-PCR) PMID:22617193
- cry4: (Adult, RT-PCR) PMID:27614751
- synpo2la: (Larval:Protruding-mouth, RNA in situ) PMID:20215401; (Hatching:Long-pec, RNA in situ) PMID:20215401
- cldn7a: (Adult, RT-PCR) PMID:23726886
- gpr132b: (Adult, RT-PCR) PMID:26614909
- atg7: (Adult, RT-PCR) PMID:33761601
- mir2188 (microRNA 2188): (Adult, RNA-seq) PMID:35020925
- dre-mir-152: (Adult, RNA-seq) PMID:35020925
- notch1b: (Larval:Protruding-mouth, RNA in situ) PMID:19035355; (Larval:Protruding-mouth, RNA in situ) PMID:30919514; 11 more
- bmp15: (Adult, RT-PCR) PMID:16210364
- ppat: (Adult, RT-PCR) PMID:25714999
- epb41b: (Adult, western) PMID:20887560; (Adult, RT-PCR) PMID:20887560; 1 more
- col17a1b: (Adult, RT-PCR) PMID:33383974

Structure: heart
Blood pumping organ composed of four components: sinus venosus, atrium, cardiac ventricle and bulbus arteriosus.
Identifier: ZFA:0000114
Parent terms: is a anatomical entity; is a cavitated compound organ; part of cardiovascular system; part of pericardial region
Child terms with annotated genes: cardiac ventricle (249); sinus venosus (13); bulbus arteriosus (54); atrium (176); atrioventricular canal (68); myocardium (82); endocardium (57); epicardium (17); cardiac conduction system (14); heart valve (15); sinoatrial ring (3)
